Gene set: GOMF_CYSTEINE_TYPE_PEPTIDASE_ACTIVITY
Species: Homo sapiens
Database: MSigDB 2026.2.Hs, GO molecular function
Description: cysteine-type peptidase activity
Exact source: GO:0008234

Members (187):
USP30, USP17L1, USP47, OTUB2, CAPN1, USP14, USP12, USP18, USP9X, ATXN3, USP44, ATG4C, USP19, CAPN2, USP29, USP46, CTSS, CASP3, MINDY1, UFSP1, USP17L18, ZUP1, USP51, USP17L6P, OTUD4,
USP17L24, USP20, PSMD14, USP26, CAPN9, CAPNS2, UCHL5, USP6, SENP3, USP17L11, USP50, USP28, USP22, CTSV, USP9Y, USP42, CYLD, USP16, SCRN1, CTSD, CASP9, ACTMAP, USP17L5, USP4, CAPN6,
USP1, VCPIP1, USP13, CARD18, DESI2, USP17L10, CFLAR, CTSW, OTULIN, CASP1, SCRN3, USP17L19, CAPN12, SENP7, ATG4B, ZC3H12A, CTSB, CSTL1, LGMN, USP40, USP17L3, USP24, USP48, OTUD6A, YOD1,
CAPN7, USP15, OTUD7B, JOSD1, USPL1, CTSZ, USP36, USP17L12, USP17L23, ATG4A, USP3, USP17L17, CTSO, CASP2, EIF3F, USP43, CTSK, USP38, USP31, SENP1, UCHL1, USP17L22, ZRANB1, OTUD5, CASP12,
USP11, CAPN13, SENP6, USP32, BAP1, USP7, CASP5, CAPN14, CTSH, USP17L7, OTUB1, USP53, USP35, GGH, JOSD2, BLMH, TNFAIP3, CASP7, USP33, CASP14, USP37, USP49, CASP8, PDIA3, MINDY3,
ADGB, ATXN3L, CASP4, USP17L13, SFRP1, USP17L15, OTUD1, USP25, CTSC, DESI1, ESPL1, RCE1, PGPEP1, SENP2, USP17L20, USP17L8, USP21, CARD16, USP45, CAPN8, OTUD3, OTUD6B, CASP6, USP34, SENP8,
TRHDE, CAPN15, UFSP2, CAPN3, CAPN5, TANK, USP2, SENP5, TINAG, CTSF, USP39, CAPN10, PIGK, CAPNS1, ATG4D, MINDY4, CASP10, USP10, UFD1, USP17L4, UCHL3, BRCC3, HINT1, CAPN11, MINDY2,
CTSL, USP5, USP8, USP27X, SCRN2, MINDY4B, MALT1, OTUD7A, USP17L21, CARD17P, USP17L2, USP54
